# UDP-glucose 4-epimerase activity

Organism: Schizosaccharomyces pombe
Source: Gene Ontology annotations
Aspect: molecular function
Evidence codes: IBA biological aspect of ancestor; IEA electronic annotation; IMP mutant phenotype

Catalysis of the reaction: UDP-glucose = UDP-galactose.

Genes annotated directly (2):
- gal10 (UDP-glucose 4-epimerase/aldose 1-epimerase Gal10): enables, IMP (happens during cellular response to glucose starvation) PMID:19942659; IEA; IBA
- uge1 (UDP-glucose 4-epimerase Uge1): enables, IMP PMID:19942659; IEA; IBA

Identifier: GO:0003978
Parent terms: is a racemase and epimerase activity, acting on carbohydrates and derivatives
